# BRCA1-BARD1 complex

Organism: Xenopus tropicalis
Source: Gene Ontology annotations
Aspect: cellular component
Evidence codes: IBA biological aspect of ancestor

A heterodimeric complex comprising BRCA1 and BARD1, which possesses ubiquitin ligase activity and is involved in genome maintenance, possibly by functioning in surveillance for DNA damage.

Genes annotated directly (2):
- bard1 (BRCA1 associated RING domain 1): part of, IBA
- brca1 (breast cancer 1): part of, IBA

Identifier: GO:0031436
Parent terms: is a nuclear ubiquitin ligase complex
